Organism: Homo sapiens
Source: Enrichr library GO Biological Process 2026
Set type: genes annotated to a Gene Ontology biological process
Resource: http://www.geneontology.org/

Genes (14):
ELAC2 FASTK FASTKD1 FASTKD2 FASTKD3 FASTKD4 FASTKD5 LRPPRC MTPAP PNPT1 SLIRP SUPV3L1 TRMT10C TRMT61B

Gene set: Mitochondrial RNA Processing (GO:0000963)
